microRNA set: Mr1
Species: Mus musculus
Database: miEAA, miRTarBase mature

microRNAs (1):
- mmu-miR-155-5p
